EHBP1L1 (Homo sapiens): relations recorded in curated interaction databases

EHBP1L1 interacts with ACTA1 (BioGRID) [PMID 35831314]; ANKRD40 (BioGRID) [PMID 22863883]; BIN1 (BioGRID) [PMID 26833786]; CDC42 (BioGRID) [PMID 31871319]; CDH1 (BioGRID) [PMID 25468996]; CLTC (BioGRID) [PMID 35831314]; COPS2 (BioGRID) [PMID 22939629]; CORO1B (BioGRID) [PMID 35831314]; DCAF15 (BioGRID) [PMID 31452512]; E2F4 (BioGRID) [PMID 35253629]; EEF1AKMT3 (BioGRID) [PMID 33961781]; ESR2 (BioGRID) [PMID 29509190]; GGH (BioGRID) [PMID 33961781]; GPN3 (BioGRID) [PMID 33961781]; HNRNPH1 (BioGRID) [PMID 26760575]; HNRNPR (BioGRID) [PMID 22863883]; HRAS (BioGRID) [PMID 30442766]; KRAS (BioGRID) [PMID 30442766]; MTA2 (BioGRID) [PMID 22863883]; NPAS1 (BioGRID) [PMID 33961781]; NR3C1 (BioGRID) [PMID 31182584]; NRAS (BioGRID) [PMID 30442766, 30639242]; NUP58 (BioGRID) [PMID 33961781]; PIP4K2A (BioGRID) [PMID 35831314]; POLR2A (BioGRID) [PMID 22863883].
EHBP1L1 interacts with POLR2C (BioGRID) [PMID 22863883]; PPM1A (BioGRID) [PMID 35831314]; PPP1CA (BioGRID) [PMID 35831314]; PPP4R1 (BioGRID) [PMID 22863883]; PRNP (BioGRID) [PMID 36543142]; PTPN12 (BioGRID) [PMID 35831314]; RAB11A (BioGRID) [PMID 37232246]; RAB8A (IntAct/BioGRID) [PMID 26833786, 29125462]; RAB8B (BioGRID) [PMID 26833786]; RAC1 (BioGRID) [PMID 31871319]; RAD50 (BioGRID) [PMID 35831314]; RBM8A (BioGRID) [PMID 26344197]; RHOD (BioGRID) [PMID 31871319]; RHOF (BioGRID) [PMID 31871319]; RHOU (BioGRID) [PMID 31871319]; RRP7A (BioGRID) [PMID 33961781]; SEC23IP (BioGRID) [PMID 35831314]; SGF29 (BioGRID) [PMID 33961781]; SPTAN1 (BioGRID) [PMID 22863883]; TFG (BioGRID) [PMID 22863883]; TOP3B (BioGRID) [PMID 35748872]; TRIM25 (BioGRID) [PMID 29117863]; UBA2 (BioGRID) [PMID 35831314]; UBXN6 (BioGRID) [PMID 33961781].